Organism: Canis lupus familiaris
Source: Gene Ontology annotations
Aspect: cellular component
Evidence codes: IBA biological aspect of ancestor; IEA electronic annotation

Genes annotated directly (2):
- GTF2F1: part of, IBA; IEA
- GTF2F2: part of, IEA; IBA

GO term: transcription factor TFIIF complex
A general transcription initiation factor which in humans consists of a heterodimer of an alpha and a beta subunit. Helps recruit RNA polymerase II to the initiation complex and promotes translation elongation.
Identifier: GO:0005674
Parent terms: is a RNA polymerase II transcription regulator complex; part of RNA polymerase II, holoenzyme
